PD225892
Homo sapiens, Probes & Drugs

Targets (6):
- LEF: biochemical pActivity 4.5
- HPGD (15-hydroxyprostaglandin dehydrogenase): biochemical pActivity 4.95
- PKM (pyruvate kinase M1/2): biochemical pActivity 5.35
- ALDH1A1 (aldehyde dehydrogenase 1 family member A1): biochemical pActivity 4.72
- HSD17B10 (hydroxysteroid 17-beta dehydrogenase 10): biochemical pActivity 5.25
- FFP: biochemical pActivity 4.95
